Organism: Homo sapiens
Source: DSigDB
Evidence: ChEMBL activity

Targets (2):
- ALDH1A1 (aldehyde dehydrogenase 1 family member A1): Potency 25118.9 nM
- CBX1 (chromobox 1): Potency 6.0 nM

Compound: Homovanillic acid
